Organism: Homo sapiens
Source: miEAA, miRWalk GO mature

microRNAs (4):
hsa-miR-335-5p hsa-miR-215-5p hsa-miR-375-3p hsa-miR-192-5p

microRNA set: GO0019841 retinol binding
